Status Epilepticus
Homo sapiens, Harmonizome dataset DisGeNET Gene-Disease Associations

Link: https://www.disgenet.org/browser/0/1/0/C0038220
Set type: disease
Association: gene-disease associations curated from genetic association studies
Measurement: genetic association by data aggregation from genome-wide association and other genetic association studies

Genes (512):
A2M, AARS1, ABAT, ABCB1, ABCC2, ABCC8, ABCG2, ACAN, ACHE, ACTB, ACTL6B, ADAM10, ADAM9, ADAMTS4, ADAMTS5, ADK, ADORA2A, AHSA1, AIF1, AIMP2, AKT1, ALAD, ALB, ALDH5A1, ALDH7A1,
AMACR, ANK3, ANXA1, AP3B2, APEX1, APOD, AQP1, AQP4, ARV1, ARX, ASCL1, ASIC2, ATF5, ATG16L1, ATG7, ATM, ATP1A1, ATP1A3, ATP2A2, ATP6V0A2, ATP6V1A, ATRAID, ATXN10, BAX, BCL2,
BCL2L1, BDNF, BECN1, BSCL2, BTBD8, C5AR1, CABIN1, CACNA1A, CACNA1B, CACNA1E, CACNB4, CAD, CALB2, CALCA, CARS2, CASP1, CASP2, CASP3, CASP6, CASP8, CAT, CCDC88A, CCDC91, CCL2, CCL3,
CCL4, CCND1, CCR10, CCR2, CCR3, CCR5, CCR7, CCR8, CCR9, CD40, CD44, CD86, CDH2, CDK2AP2, CDK4, CDK5, CDK5R1, CDKL2, CDKN2A, CDKN2C, CFL1, CHD2, CILK1, CKMT1B, CLCN2,
CLTC, CNKSR2, CNR1, CNR2, COG8, COX7B, CREBBP, CRH, CRK, CRMP1, CRP, CSF1R, CTSD, CX3CL1, CX3CR1, CXCL1, CXCL12, CXCL13, CXCR5, CYBA, CYFIP2, CYP11A1, CYP19A1, DAB1, DAPK2,
DCAF7, DCX, DDIT3, DEAF1, DENR, DHCR24, DHDDS, DIO2, DIS3L2, DLG4, DMD, DNM1, DNM1L, DPYSL2, DRD2, DRD4, DYRK2, ECE1, EEF1A2, EEF1E1, EFHC1, EFNB3, EGR1, EGR3, EHMT1,
EIF2AK2, EIF2AK3, EIF2S1, EIF4E, ELAVL4, EPM2A, EPO, EPOR, ERBB4, F2R, FAM20C, FFAR1, FGF12, FGF2, FH, FIG4, FLT4, FMR1, FOS, GABBR1, GABPA, GABRA1, GABRA4, GABRB2, GABRD,
GABRG2, GALC, GALR2, GAP43, GAPDH, GCG, GCLC, GDNF, GFAP, GHSR, GIP, GJA1, GJB1, GJB6, GJD2, GLP1R, GORASP1, GOT1, GPAA1, GRAP2, GRIA1, GRIA2, GRIA3, GRIK1, GRIN1,
GRIN2A, GRIN2B, GRIN2D, GRK5, GRM1, GRM5, GRN, GSK3B, H2AX, H4C1, H4C11, H4C12, H4C13, H4C14, H4C15, H4C16, H4C2, H4C3, H4C4, H4C5, H4C6, H4C8, H4C9, HCCS, HCN1,
HDAC1, HMGB1, HMOX1, HRH3, HSD11B1, HSPA4, HSPB1, HTRA2, IDH2, IFIT1, IFNB1, IL10, IL13, IL17A, IL18, IL1A, IL1B, IL1RN, IL4, IL6, IL6ST, IRAK1, ITGAM, ITPA, JRK,
JUN, JUNB, JUND, KCNA2, KCNB1, KCNC4, KCNIP1, KCNJ10, KCNJ11, KCNJ3, KCNJ6, KCNK10, KCNK2, KCNK3, KCNK5, KCNMA1, KCNQ2, KCNQ3, KCNT1, KEAP1, KIF11, KLK8, KNG1, LAMP2, LAMTOR1,
LAMTOR2, LCN2, LEP, LIMK1, LMNB2, LONP1, LRFN4, MAFK, MAP2, MAPK1, MAPK10, MAPK14, MAPK3, MAPK8, MARK2, MEF2C, MFN1, MGLL, MLKL, MMP13, MMP3, MMP9, MPO, MPRIP, MSC,
MST1, MT-CO2, MTF1, MTOR, MYD88, NARS2, NDEL1, NDUFA13, NDUFB11, NECAP1, NEUROD1, NEXMIF, NFE2L2, NGF, NHLRC1, NLGN1, NLGN2, NOS1, NOS2, NOX4, NPAS4, NPY, NQO1, NR1I2, NR3C1,
NT5E, NTF3, NTRK2, NTRK3, NUS1, OGDH, OGG1, OPN1LW, OPN5, P2RX1, P2RX2, P2RX3, P2RX4, P2RX5, P2RX6, P2RX7, P2RY1, P2RY2, PAG1, PAM, PARP1, PARS2, PCBP4, PCDH19, PCP4,
PDGFRB, PDSS2, PDXK, PEA15, PGF, PIK3CA, PIK3CB, PIK3CD, PIK3CG, PLA2G4A, PLAT, PLAU, PLAUR, PLPBP, PNPO, POLDIP2, POLG, POMC, PPIG, PPP1R1B, PPP2CA, PPP3CA, PPP6R2, PRKCB, PRODH,
PROX1, PSMC1, PTEN, PTGER2, PTGES, PTGS2, PTH1R, PTK2B, PTPN11, PTPRZ1, PVALB, QARS1, QDPR, RASGRF1, RELA, RELN, RET, RGS4, RHOBTB2, RHOT1, RIPK3, RNF19A, RPP14, RPS6, RRM2B,
RTL10, RYR1, S100A9, S100B, S1PR1, SAGE1, SCN1A, SCN2A, SCN3A, SCN8A, SCN9A, SERPING1, SERPINI1, SF3B6, SGSM3, SIRT3, SLC12A2, SLC12A5, SLC13A5, SLC18A3, SLC19A3, SLC1A2, SLC2A1, SLC30A3, SLC52A2,
SLC6A1, SLC6A3, SLC6A8, SLC8A1, SLC8A2, SLC8A3, SMARCA2, SMS, SNTA1, SOCS1, SOCS3, SOD2, SP1, SPAG11A, SPAG11B, SPAST, SRC, SRF, SST, SSTR1, SSTR2, SSTR3, SSTR4, SSTR5, ST3GAL5,
STAT2, STAT3, STXBP1, SUB1, SV2A, SYNGAP1, SYNJ1, SYNPO, SYP, SYT1, SZT2, TACR1, TAT, TBC1D24, TFAM, TGFBR2, THBS1, TIMM50, TLR3, TLR4, TMED9, TNF, TP53, TP63, TPPP,
TPPP2, TRAF6, TRAK1, TRAPPC2L, TRIM8, TRPC3, TRPC6, TRPM4, TRPM7, TRPV4, TSC1, TSC2, TSPO, TWNK, TYRO3, UBA5, UBE2I, UCHL1, UGCG, UGT1A1, UGT1A6, UGT1A7, UPF1, UROD, UTRN,
VEGFA, VEGFC, VIP, WNK1, WWOX, XRN2, YARS2, YWHAG, ZBED1, ZFYVE9, ZGLP1, ZNF197
